Organism: Mus musculus (genes given as human orthologs)
Source: Harmonizome dataset Allen Brain Atlas Adult Mouse Brain Tissue Gene Expression Profiles
Set type: tissue
Association: gene-tissue associations by differential expression of gene across tissues
Measurement: gene expression by in situ hybridization

High expression (755):
TACR2, APH1A, ZNF322, PTH1R, HNF1B, RBIS, TYW2, RNF224, IHH, GPR143, SLC39A4, FOXD2, TUBE1, CDKL4, CCDC102A, BTBD6, KCNJ1, URB2, SELENOO, GPATCH11, DCAF15, HAPLN1, FLT4, IL18BP, QTRT2,
SLC9D1, THOC7, REN, MMRN2, GJA3, MSH2, NOD1, KCNH2, ASIC5, METTL24, RBMS1, VWA2, PRELID3A, DIPK1A, GFUS, PIGX, PLCB3, ATP4A, NUP54, MOB3C, MRE11, UBE2R2, ANGPTL2, SIT1, GHSR,
ZNF444, EPS8L1, GNE, ZFP1, ADAMTS14, DCUN1D4, COL14A1, MRPL43, ZBTB25, GALNT12, ZNF800, CAVIN1, ATP5MF, EPHB2, SLC4A8, EPPK1, MRPL20, SYMPK, ATP1B4, SPAST, ASPG, PIGQ, FMO3, FKBP2, RAB32,
TMEM80, ATIC, TYMS, CNTNAP1, SLC11A2, AEN, HMGXB3, COMMD9, ZNF519, PCSK7, RBM11, NDUFB10, EXOSC1, ZNF804B, SMU1, AGAP3, GHRH, DMXL1, MIA2, EIF4B, SHROOM2, GLB1L3, NKRF, RPAP1, FLT1,
FASTKD1, ITPR2, VEPH1, NSUN5, TRARG1, LATS1, TIGD4, DSCC1, PRIM1, ATAD2B, STIP1, TRIM72, FDX1, ALKBH4, SCARB1, EDA2R, NIPAL1, IL17A, B9D1, UFSP2, BABAM2, XKR9, HAL, GOLT1B, IMP3,
SMIM19, PBRM1, CLRN1, STOX1, FBXO5, MRM3, MSX2, TECR, TCEANC2, TMEM267, FARSA, CEP170B, NR2C2AP, MPLKIP, PGP, ZNHIT1, UCP1, ANXA2, MAP3K11, ADORA3, ZBTB1, NCCRP1, PTGR1, PEBP4, MARF1,
IGSF6, AKTIP, NIT1, TK1, MSANTD3, ASGR1, PNKD, CMC1, HARS1, PTCD2, SYNCRIP, PARP16, STBD1, CD48, SHLD1, MAP1LC3A, AANAT, CHPF, CPNE1, AP3S2, SLC22A24, LRRC3C, PAPSS1, POC5, MRPL10,
ARHGEF11, PLEKHN1, TDRD1, TIRAP, GIMAP1-GIMAP5, CSNK1G2, ALS2CL, SNAPC5, HSD17B7, HOXC11, CCDC174, KRT28, USP8, PKP1, CMTM2, BBS2, LIG4, ZCCHC2, FARSB, ZZZ3, EMC3, LYSMD1, SMO, TM2D1, GSDME,
NUBP1, SMAD6, NOP9, TBXT, TYW5, ADAMDEC1, SMAD1, ZNRF2, CLUH, TIMM17A, DNMT3A, FPGS, ACBD3, LSM4, SURF2, CD151, GLB1L, SLC15A5, SUCNR1, STK32B, WNT2B, SLC6A13, KCNK18, GZMH, CXCL16,
SPATA24, RRP12, AUNIP, CREB3L2, ZNF398, RNF168, PIGZ, FUT1, GNG11, SYK, ALMS1, BACC1, BCL6B, XBP1, OR13A1, DNAAF11, ILRUN, YRDC, ZMPSTE24, LIPE, P2RX3, TAGLN2, EPM2A, BICDL1, NT5C1B,
ASB6, STEAP4, OR51S1, ZNF274, UBE2N, CYP2R1, VIP, COPS9, ETV3, HYCC1, STX6, GBGT1, MCC, SLC30A9, PAX8, RTL8C, MRAP2, CD2AP, ADAM9, VDAC3, MYLK4, HJURP, PKD1L3, TXNRD3, LSM3,
TRIM6-TRIM34, NDUFB8, KLHL24, EIF5, AR, C4orf50, BTNL9, IDO1, COPS3, ITGAX, PRPS1L1, MRPL51, ASTE1, POFUT4, MEN1, MFSD1, LDAH, SMS, NYNRIN, TERB2, TCIRG1, MVB12B, PPP1CB, GLIS2, MYO1G,
SYT3, GCFC2, CHRNB1, EME1, TAS2R1, FAM169A, ZNF48, NUAK2, MTO1, GARIN2, GTF2B, TAF1B, TLR5, MBNL1, TTI2, OR10C1, SLC25A25, PSTK, MPP1, POLR2M, NRF1, BPIFB6, DDX10, TRMT1L, NINJ1,
PTGES3, LAS1L, TBC1D31, PIKFYVE, ELOVL6, SRPK3, TXLNG, FGF21, G0S2, CABLES2, PMS1, OR13G1, SPTY2D1, GPR63, CLDN17, NHERF2, STOML3, SNRPB2, ELOVL2, GSDMD, MPC1, GPR180, DOP1B, PEX14, CCL1,
ZFAND1, RAB2B, GRSF1, GPR150, DTD1, DRC2, PNPO, COQ3, RABEPK, MAP2K7, OCIAD1, CLN8, GPR18, SCAND1, GNAT3, MMD2, PSMD11, ARL14EPL, PAX7, ALG2, TLK2, TAOK3, ZNF654, CD300LF, ARMH3,
TRIM35, LIN54, CDK2AP1, PRKAR2A, ATG14, FSIP2, MNMIP1, ZNF618, CXCL10, LRBA, PRAM1, PTPRM, MIMS1, GPR61, RGS10, GP9, MMP13, NAIF1, MAP1LC3B, SGCA, TRIM33, CCDC68, CXCR6, G3BP2, ADAMTS3,
PIGO, PNPLA6, FFAR4, TP53BP2, FBXO7, ADGRE1, SYNRG, THBS1, NSD1, SLAIN1, PRKAA2, NFX1, NDUFAB1, GSTM3, TAS2R60, MTF1, FAIM2, SKAP1, SLC35B4, TSEN54, LLGL1, ACO2, ICAM1, PRXL2B, ATG7,
POLR3A, GLS, RPL7, CPXCR1, NIM1K, GPR179, CLHC1, MFAP1, EHMT2, PHLDA2, SNRNP48, ZFTA, TSC1, CUEDC2, UBLCP1, MRPS10, SLC25A40, HIKESHI, EXOC6B, DUSP28, ARL9, CLDN23, LRCH4, KIAA2013, VPS53,
BBC3, SELENOI, TSPO, RNF208, CDCP2, BNIP3, PDE6C, PAIP2B, MRPS6, PAM16, SIAH3, CLTB, WDFY4, GLRX3, PHF1, AKR1B10, CPLX1, ALKBH6, IL36R, OSTF1, COA3, XPA, STC1, SGCB, MTDH,
MRPS7, TRAF2, YPEL3, ARB2A, TRPV6, AMBRA1, CUL4A, PFKFB3, MAGEA10, ANKRD35, NDUFA10, MYO1A, POFUT2, NME2, NR1H2, TFEC, ARL8B, LRRCC1, DYNLT2B, VPS37B, VAMP5, MRPL45, ADAM32, KIF26B, RFK,
LDHD, POM121L2, CDC34, HMCN1, SZT2, NFS1, PPM1J, MRPS12, GPHN, KANK1, LEPROTL1, PSMC6, ZP3, KHDC4, TTBK2, GJD3, JAKMIP2, LRRC14, CHURC1, ATF4, TCP11L1, GAL3ST4, MTERF3, SOX11, TEX46,
MRPL19, CRPPA, HECTD1, HAGHL, PRELID3B, CAMSAP1, GET3, EFEMP2, C11orf97, BAG2, PDCD6IP, PLXDC1, ABT1, TRAPPC2, RNF4, ZBTB40, BCORL1, SNX3, CDKN2D, ACAD9, PTP4A2, LMAN2, UBR1, H1-3, RIC3,
UNC13D, AGAP1, ERC1, BFSP1, ADGRG3, COMTD1, RGSL1, PRSS37, CORO6, GRB7, CTHRC1, FAM199X, IL21R, CAPRIN1, GRPEL2, SH2B2, G6PC3, GMPR, GFI1, TNFRSF12A, SVIP, HOXC4, BFAR, WNT4, CELA1,
NAA10, OR7C1, STK31, FMR1, EIF3K, KCNA7, KMT5A, ING1, STAB2, SLC9B2, ACRBP, CYP7A1, CBLIF, ZNF326, GLRA4, AFF3, TUBB4A, SPATA16, PLXNB3, TXNDC9, CDV3, RPRD2, GRHL2, GPR157, STPG3,
TLE1, ARAP3, C11orf52, AOC3, PLEK, TMCO5A, ARHGEF10, EXOC2, C1QTNF5, WARS1, SUN2, FEZ2, SOCS5, DRC3, ARHGEF37, CTDNEP1, DUSP7, GABPB1, COQ10B, RTN2, ANKRD16, C16orf54, ZNF24, MRPS21, POLR2F,
PPP2R2B, FASTK, PLA2G4D, TMEM151B, CRYGB, CYSLTR1, PRMT3, SOX9, GLUD1, MAP3K14, NAA15, CCT6A, TBX20, RADX, MFSD6, NFE2L2, KCNQ2, CBR1, IMMP2L, ECM1, RABGEF1, TRPM2, TM7SF2, PAX2, SRP14,
EXOC3L1, CCKAR, SLC35B2, SSR2, PGLYRP2, UROS, GADD45B, CHRM2, E2F2, C1QBP, NOXRED1, UIMC1, CASS4, LSM1, NLRP9, KCNA10, KMT2B, SPMIP9, TFDP2, PIK3CG, COPG2, AGPAT3, FLVCR2, CDH7, ATMIN,
MAP3K13, NXPH4, CISD1, LY6G6D, PTPRCAP, FGFR4, NUP160, KCNK6, NR1D2, SERF2, LSP1, CCDC85B, HAO1, AKR1C3, ANXA4, HYCC2, EOMES, GPHA2, PPP4R1, PSMA6, LYZL6, ADPRM, EDDM3B, GMNN, MUSTN1,
CAMSAP3, PIGB, ATRIP, TSLIG3B, R3HDML, CCDC186, OGG1, CMA1, RORC, TICRR, ADCY3, MYC, ZZEF1, ZNF559-ZNF177, BRICD5, KCNS3, SGCG, MAP7D2, DDR2, ATXN10, TSSK3, MMP19, RSAD2, YIF1B, KAZALD1,
MOAP1, CPN2, F7, SRPRB, TLR8, LGSN, NEK3, COX5A, OVCH2, ANGPTL6, C3orf38, SDR39U1, MRPS35, RNF181, SIGLEC10, CNN1, MAP3K12, NTRK3, ANKRD29, PITRM1, KLRD1, NR0B1, TATDN1, LRRC71, ATP6V1G1,
UBE2V1, MSH5, BRF2, LIMS1, ERICH6

Low expression (606):
CYYR1, PARP8, NR2F1, PDE5A, RHOBTB2, FNDC8, SELL, FXYD1, TXNDC2, OR52I2, CLBA1, FRMPD2, CES4A, ZC3H10, SUCO, CCNG1, NIPAL2, OSBPL3, ZIC2, SHISA2, AGBL5, MEGF6, XRCC4, ZNF354A, MYF6,
SLC25A35, TMEM237, SLC26A11, TMEM168, RDH5, CD300E, SLC39A1, PIP5K1A, ANAPC16, TMEM17, IFIT1B, EEF1G, WLS, MTMR4, KRT24, A3GALT2, IFT38, FXR2, MRGPRG, GPAT2, SEC63, LYG1, HIF3A, KRTCAP3, SNAI1,
NEURL3, MAMDC2, LIMA1, ZBTB11, TMEM119, LSR, ITM2B, RGR, LPO, SPMAP1, SDCCAG8, COQ8A, C5AR2, KITLG, PPIL6, MATN4, CASP7, XYLT2, RNASE13, FCGR2B, NT5C2, CRIP1, HACL2, MYLIP, LSM6,
SERTM1, GNPAT, METTL8, PRND, TRAF4, DCTPP1, PES1, OXCT1, TMEM82, SMARCC2, NCOA3, MPPED2, NUPR1, SLC25A42, FMO1, SLC25A18, CNPY4, H2BC18, EMC2, FSHR, CXorf66, AP3D1, CUL2, ZFP92, FCSK,
AQP3, CCL25, LOC102723903, OXGR1, C1QC, UGT2B7, EPOR, SRPX2, NLRP2, IER3IP1, S100A8, NAGA, CHD3, SPHK2, RARS2, SLC5A9, SLC5A11, AGMO, RSBN1, CXCR1, MMP12, LRRC8A, CCBE1, CNTROB, DNAJC4,
DSTN, CFB, SOX2, BACE1, PARD6B, SELENON, TTLL6, LRP4, GOLGA2, SH2D7, COMMD3-BMI1, TSKU, FAM180A, LAG3, TBC1D21, WIPI2, RASAL3, C6orf163, RPL11, MYOD1, EXT2, APOLD1, SNRNP35, RICTOR, CYP11A1,
BEX4, CAND2, NLRP3, RGMA, TGFB1, LIPM, PSD2, CXCL14, PRRC1, ERLIN2, SMAGP, PTGIS, SLC1A3, SYTL4, DNMBP, LIX1, KMT5B, NRARP, DCAF12L2, CLDN8, FAM107A, CTDSPL, TCEANC, SNX24, CDCA3,
C10orf53, HSPA2, PSME1, FERMT1, VOPP1, P3H3, QPCT, NME4, TAFA2, SNX15, WIPF1, FCGR1A, C5orf46, SLC9A5, OR9A2, GPR12, ZHX2, CCDC117, VPS52, AKR1C4, KATNAL1, CABP5, GRK3, SAR1A, RGS20,
ASPN, SBDS, USP2, ZEB2, RETN, SH3YL1, CHRAC1, FOXF2, CAPG, ZNF346, IL10RB, ZNF496, BTBD7, OR5J2, EVC, LRRC3B, CCDC154, ISLR, OXNAD1, MPG, CLCA1, MADD, C8orf76, ANKK1, LMBRD1,
SPAM1, C9orf43, APH1B, PLAC1, ALDH6A1, KRI1, ALAS1, GCA, CIITA, ADGRF2P, ABI1, SLC1A2, MIS12, ILK, BRMS1, TMED7, MLF2, TEX44, WDR17, SLC2A13, AS3MT, SEMA4C, ADNP2, MMP14, IL9R,
PSMG3, CRIP3, MCFD2, COL22A1, SUMO2, ACOX1, TTC8, CD79A, GUCY2C, VPS54, SASH3, ARRDC5, LYG2, ZFP36L1, NOX4, LACC1, DOT1L, PNLIPRP2, DYNLRB2, HCFC2, FLI1, CHAF1A, DPY19L3, TPD52, ZNF513,
AIRIM, STAT6, SLC26A2, ELK4, SMTN, HYAL1, SULF2, C1QA, PTPN4, STUM, SPATA2, TOP2B, MOXD1, NUCKS1, ELAPOR1, NARS2, ELMO2, PPRC1, GARNL3, CYBB, FAP, SLCO2A1, PNPLA1, NCF2, IDO2,
ANO1, MAST3, APBA3, KMO, PHF14, C17orf58, RFLNB, CASQ2, CCNT1, BHLHE40, NDP, LYPLAL1, SPAG8, TEX36, KRT40, PLTP, SLC6A19, APOF, SERGEF, PIGN, GABRA1, KL, RNF24, ANKRD34A, DNAH5,
MAF1, PLK5, EPB41L2, WDR91, MTPN, ITPA, GPR132, DOCK5, ECT2, DOHH, KRT79, ADPGK, LLGL2, FERRY3, DDX3X, VMAC, TNFSF8, PDX1, BCL9, MAP3K21, MICOS10, PRPS2, SHANK2, KCNK15, FADS2,
ZNF334, DDB2, CPNE7, GPR15, ZNF865, LZIC, EGFL7, MAPKAPK2, PPFIBP1, CHRND, ABL1, GCAT, ADGRA1, MCRIP1, APPL2, BBS9, DNTTIP1, YME1L1, SH3KBP1, DERA, C7, KDM8, CLMN, RIPOR2, SETD3,
TRAFD1, CYP4F12, CALB1, MMS22L, ARAP2, NEIL3, UBE2A, TMEM236, ZNF365, DDX6, PIWIL4, KLF15, SERPINA1, CPXM2, RNF141, MPP2, OR4D6, TRPS1, PRSS33, DUSP12, RB1, SQLE, IL4I1, IYD, PDE10A,
GPR146, PTPRC, ZCCHC9, SLC12A7, IFT54, PKNOX2, ARFGAP3, MACROH2A1, SQOR, PPP1R16A, FBXW5, ZBTB37, WBP4, SLC15A2, SLC6A20, OASL, PHF13, ICOS, ADAMTS10, RTL6, SETDB1, UGT2A3, ZDHHC23, P2RY12, CCNJ,
PUM2, VPS37D, IDE, PCDHGC3, PTPRN2, KRTAP13-2, C11orf96, SURF4, COQ8B, PTPRA, MBD6, DARS2, SMC3, SYNE2, VCF1, RPP40, COL8A2, CRYM, SYBU, FBXO48, NEDD1, SELENOW, TSPYL1, CPSF7, RBPMS,
MESP1, C7orf25, MOV10, SS18, NEDD8, CHRDL1, CSTF3, KAT2A, TAB2, ESAM, STON2, SND1, RING1, RNASE1, SIRAL2, SYT9, UCMA, PLEKHG6, PSMD3, PNMA2, NOTO, LHX9, SLC22A25, MTMR10, STXBP2,
GRM1, H2BC17, NUDT2, FBXO25, KIF4A, AUP1, FAH, XPO1, XRCC1, EQTN, BPIFB4, NOL4L, TTC13, TBC1D32, CTXN1, SMOX, CLDN5, CRABP2, ZNF565, GPR20, PLOD2, GNB4, CUL4B, GTF2E1, SAYSD1,
WNK2, DAPK2, CYLD, SH3TC1, PPP1R15B, SECTM1, FAAH, SLC6A1, PACSIN1, DZIP3, MMRN1, UCN, AGAP2, RAPGEFL1, LAMC1, PAPOLG, XRRA1, HSD3B7, MS4A2, NUBPL, DHX16, ZNF641, MARCKSL1, IL17RE, ZBTB22,
SUSD1, MFRP, SLCO2B1, GEMIN4, ARSK, OR6A2, WDR26, CUL1, CSRNP3, DGAT2, LARGE1, CXCL6, SYT17, PKM, DMRTB1, SRSF6, ARHGEF26, RASSF1, RUFY4, TOX4, NME8, TRPC7, NCBP3, SLC16A13, NAGPA,
DGKZ, ZNF648, SPCS1, TNNT1, SRSF10, KHSRP, CILK1, MPHOSPH6, ZXDC, PTOV1, PLB1, ZSCAN29, SPTBN1, GPC6, SLC7A11, SELENOS, APIP, ZNRF4, BARHL2, GALNT15, DCTN6, COL1A1, KCTD14, PTPDC1, SMTNL2,
NBAS, SARDH, SNAI3, DNAL4, RORB, TAFA3, ASPH, F3, RGCC, PTPN6, ATF5, GAS2L3, DDX4, SETX, SNX33, CCDC159, SLC68A1, PRR3, CPSF4, MMADHC, TEX9, PPP1R11, FBXL19, KCNF1, PTGES,
DNAI4, CCDC28A, RCE1, EPHX4, CCER1, MMP17

Set: Linear nucleus of the medulla
